Disease: Diamond-Blackfan anemia
Species: Rattus norvegicus
Database: Alliance of Genome Resources disease annotations
Description: A pure red-cell aplasia that is characterized by anemia (low red blood cell counts) with decreased erythroid progenitors in the bone marrow and has material basis insufficient levels of red blood cells due to bone marrow dysfunction.
Identifier: DOID:1339
Synonyms: Aase syndrome; BDS; Blackfan Diamond disease; Blackfan Diamond syndrome; chronic congenital agenerative anemia; chronic congenital aregenerative anemia
Parent terms: is a pure red-cell aplasia
Child terms with annotated genes: Diamond-Blackfan anemia 7 (1); Diamond-Blackfan anemia 6 (1); Diamond-Blackfan anemia 17 (2); Diamond-Blackfan anemia 8 (2); Diamond-Blackfan anemia 12 (1); Diamond-Blackfan anemia 5 (8); Diamond-Blackfan anemia 9 (3); Diamond-Blackfan anemia 19 (3); Diamond-Blackfan anemia 3 (4); Diamond-Blackfan anemia 10 (3); Diamond-Blackfan anemia 13 (4); Diamond-Blackfan anemia 4 (8); Diamond-Blackfan anemia 20 (6); Diamond-Blackfan anemia 11 (2); Diamond-Blackfan anemia 16 (1); Diamond-Blackfan anemia 15 with mandibulofacial dysostosis (4); Diamond-Blackfan anemia 1 (4); Diamond-Blackfan anemia 18 (1); Diamond-Blackfan anemia 14 with mandibulofacial dysostosis (1)
Evidence codes: IEA electronic annotation

Associated genes (59):
- Epo (erythropoietin): implicated via orthology, IEA based on EPO (Hsa), epoa (Dre)
- Flvcr1 (FLVCR choline and heme transporter 1): implicated via orthology, IEA based on Flvcr1 (Mmu)
- Gh1 (growth hormone 1): implicated via orthology, IEA based on GH1 (Hsa)
- Heatr3 (HEAT repeat containing 3): implicated via orthology, IEA based on HEATR3 (Hsa), SYO1 (Sce)
- Klf1 (KLF transcription factor 1): marker via orthology, IEA based on KLF1 (Hsa)
- LOC100361180 (40S ribosomal protein S17-like): implicated via orthology, IEA based on zgc:114188 (Dre)
- LOC100362366 (40S ribosomal protein S17-like): implicated via orthology, IEA based on zgc:114188 (Dre)
- LOC100365810 (40S ribosomal protein S17-like): implicated via orthology, IEA based on zgc:114188 (Dre)
- LOC100909911 (40S ribosomal protein S20-like): implicated via orthology, IEA based on RPS20 (Sce)
- LOC108348601 (40S ribosomal protein S19 pseudogene): implicated via orthology, IEA based on rps19 (Dre)
- LOC108352688 (40S ribosomal protein S26-like): implicated via orthology, IEA based on RpS26 (Dme)
- LOC120095010 (40S ribosomal protein S19-like): implicated via orthology, IEA based on RPS19 (Hsa), rps19 (Dre)
- LOC120103001 (40S ribosomal protein S20-like): implicated via orthology, IEA based on RPS20 (Sce)
- Rpl11 (ribosomal protein L11): implicated via orthology, IEA based on rpl11 (Dre)
- Rpl11-ps10 (ribosomal protein L11, pseudogene 10): implicated via orthology, IEA based on rpl11 (Dre)
- Rpl18 (ribosomal protein L18): implicated via orthology, IEA based on rpl18 (Dre)
- Rpl35a (ribosomal protein L35A): implicated via orthology, IEA based on RPL33A (Sce)
- Rpl35a-ps6 (ribosomal protein L35A, pseudogene 6): implicated via orthology, IEA based on RPL33A (Sce)
- Rpl35a-ps8 (ribosomal protein L35A, pseudogene 8): implicated via orthology, IEA based on RPL33A (Sce)
- Rpl35al3 (ribosomal protein L35A like 3): implicated via orthology, IEA based on RPL33A (Sce)
- Rpl35al5 (ribosomal protein L35A like 5): implicated via orthology, IEA based on RPL33A (Sce)
- Rpl35al6 (ribosomal protein L35A like 6): implicated via orthology, IEA based on RPL33A (Sce)
- Rpl35al7 (ribosomal protein L35A like 7): implicated via orthology, IEA based on RPL33A (Sce)
- Rpl35al8 (ribosomal protein L35A like 8): implicated via orthology, IEA based on RPL33A (Sce)
- Rpl5 (ribosomal protein L5): implicated via orthology, IEA based on rpl5a (Dre)
- Rpl8 (ribosomal protein L8): implicated via orthology, IEA based on RPL2A (Sce), RPL2B (Sce)
- Rpl8-ps7 (ribosomal protein L8, pseudogene 7): implicated via orthology, IEA based on RPL2A (Sce), RPL2B (Sce)
- Rpl8l1 (ribosomal protein L8 like 1): implicated via orthology, IEA based on RPL2A (Sce), RPL2B (Sce)
- Rps17 (ribosomal protein S17): implicated via orthology, IEA based on zgc:114188 (Dre)
- Rps17-ps14 (ribosomal protein S17, pseudogene 14): implicated via orthology, IEA based on zgc:114188 (Dre)
- Rps17l1 (ribosomal protein S17 like 1): implicated via orthology, IEA based on zgc:114188 (Dre)
- Rps17l2 (ribosomal protein S17 like 2): implicated via orthology, IEA based on zgc:114188 (Dre)
- Rps17l4 (ribosomal protein S17 like 4): implicated via orthology, IEA based on zgc:114188 (Dre)
- Rps19 (ribosomal protein S19): implicated via orthology, IEA based on RPS19 (Hsa), rps19 (Dre)
- Rps19l1 (ribosomal protein S19-like 1): implicated via orthology, IEA based on RPS19 (Hsa), rps19 (Dre)
- Rps19l3 (ribosomal protein S19-like 3): implicated via orthology, IEA based on RPS19 (Hsa), rps19 (Dre)
- Rps20 (ribosomal protein S20): implicated via orthology, IEA based on RPS20 (Sce)
- Rps20-ps10 (ribosomal protein S20, pseudogene 10): implicated via orthology, IEA based on RPS20 (Sce)
- Rps20-ps11 (ribosomal protein S20, pseudogene 11): implicated via orthology, IEA based on RPS20 (Sce)
- Rps20-ps12 (ribosomal protein S20, pseudogene 12): implicated via orthology, IEA based on RPS20 (Sce)
- Rps20l1 (ribosomal protein S20 like 1): implicated via orthology, IEA based on RPS20 (Sce)
- Rps20l2 (ribosomal protein S20 like 2): implicated via orthology, IEA based on RPS20 (Sce)
- Rps20l3 (ribosomal protein S20 like 3): implicated via orthology, IEA based on RPS20 (Sce)
- Rps20l4 (ribosomal protein S20 like 4): implicated via orthology, IEA based on RPS20 (Sce)
- Rps20l5 (ribosomal protein S20 like 5): implicated via orthology, IEA based on RPS20 (Sce)
- Rps24 (ribosomal protein S24): implicated via orthology, IEA based on rps24 (Dre)
- Rps24-ps17 (ribosomal protein S24, pseudogene 17): implicated via orthology, IEA based on rps24 (Dre)
- Rps24l3 (ribosomal protein S24 like 3): implicated via orthology, IEA based on rps24 (Dre)
- Rps24l7 (ribosomal protein S24 like 7): implicated via orthology, IEA based on rps24 (Dre)
- Rps26 (ribosomal protein S26): implicated via orthology, IEA based on RpS26 (Dme)
- Rps26-ps11 (ribosomal protein S26, pseudogene 11): implicated via orthology, IEA based on RpS26 (Dme)
- Rps26-ps12 (ribosomal protein S26, pseudogene 12): implicated via orthology, IEA based on RpS26 (Dme)
- Rps26-ps13 (ribosomal protein S26, pseudogene 13): implicated via orthology, IEA based on RpS26 (Dme)
- Rps26-ps4 (ribosomal protein S26, pseudogene 4): implicated via orthology, IEA based on RpS26 (Dme)
- Rps26l1 (ribosomal protein S26 like 1): implicated via orthology, IEA based on RpS26 (Dme)
- Rps26l4 (ribosomal protein S26 like 4): implicated via orthology, IEA based on RpS26 (Dme)
- Rps26l5 (ribosomal protein S26 like 5): implicated via orthology, IEA based on RpS26 (Dme)
- Rpsa (ribosomal protein SA): implicated via orthology, IEA based on Rpsa (Mmu)
- Rpsa-ps4 (ribosomal protein SA, pseudogene 4): implicated via orthology, IEA based on Rpsa (Mmu)

Further genes annotated to more specific terms (29):
Rps29 Rps27l3 Rpl27 Rpl26-ps1 Rps15a-ps9 Rps15a-ps3 Rps10 Rps28-ps3 Rps10-ps21 Tsr2 Rpl35-ps8 Rpl15 Rps15a Rpl35 Rps29-ps16 Rps27 Rpl26 Rps28 Rpl35l1 Rps10l1 Rps28-ps5 Rps29-ps15 Rps15al2 Rps7 Rps28-ps4
Rps15al4 Rps7-ps23 Rps15al7 Rps29-ps17
